Gene set: Abnormal Pericardium Morphology (MP:0000288)
Species: Mus musculus
Database: Enrichr library KOMP2 Mouse Phenotypes 2022
Set type: genes associated with a phenotype
Resource: https://www.mousephenotype.org/

Genes (27):
- Alg10 (ALG10 alpha-1,2-glucosyltransferase)
- Asb2 (ankyrin repeat and SOCS box-containing 2)
- Bloc1s2 (biogenesis of lysosomal organelles complex-1, subunit 2)
- Cep83 (centrosomal protein 83)
- Ctbp2 (C-terminal binding protein 2)
- Cul5 (cullin 5)
- Diaph3 (diaphanous related formin 3)
- Fitm2 (fat storage-inducing transmembrane protein 2)
- Folr1 (folate receptor alpha)
- Gjc1 (gap junction protein, gamma 1)
- Grhl2 (grainyhead like transcription factor 2)
- Ift172 (intraflagellar transport 172)
- Ift54 (intraflagellar transport 54)
- Krit1 (KRIT1, ankyrin repeat containing)
- Memo1 (mediator of cell motility 1)
- Myh10 (myosin, heavy polypeptide 10, non-muscle)
- Nr6a1 (nuclear receptor subfamily 6, group A, member 1)
- Pigq (phosphatidylinositol glycan anchor biosynthesis, class Q)
- Pkdcc (protein kinase domain containing, cytoplasmic)
- Plod3 (procollagen-lysine, 2-oxoglutarate 5-dioxygenase 3)
- Ptpn12 (protein tyrosine phosphatase, non-receptor type 12)
- Scrib (scribbled planar cell polarity)
- Smo (smoothened, frizzled class receptor)
- Tek (TEK receptor tyrosine kinase)
- Tmem100 (transmembrane protein 100)
- Ube2f (ubiquitin-conjugating enzyme E2F (putative))
- Zmym2 (zinc finger, MYM-type 2)
